Organism: Mus musculus (genes given as human orthologs)
Source: Harmonizome dataset Allen Brain Atlas Adult Mouse Brain Tissue Gene Expression Profiles
Set type: tissue
Association: gene-tissue associations by differential expression of gene across tissues
Measurement: gene expression by in situ hybridization

High expression (611):
ATP6V0E2, TRIM32, ASB1, NCKAP1, CHN1, ANKRD39, KIFBP, NR1H4, COG3, OR4E2, SYNGR1, NCBP2, GFRA2, DEDD, SPOCK1, MMRN1, CDIPT, DNM1, ZMYM2, ARL14, SLC11A1, FAR1, TPD52, NOS3, HIGD1C,
USPL1, CD72, SPG7, SULF2, TPPP, VPS4B, ZNF365, PLPP7, FCER1A, GABPA, MTMR6, APLP1, SPRED1, PHF5A, HPRT1, YBX2, CREBBP, ATP6V0C, MLF2, DHX16, RGS9BP, LINGO1, TBC1D24, KBTBD12, NMRK2,
CREG2, HEPHL1, RNF14, UBE2D3, CYB5R4, SLC3A2, SENP6, HIVEP1, LACTB2, DDX3Y, CRKL, SSPN, DNAI1, SIRPB1, B3GALT1, SERINC4, FARP1, MTARC2, FXYD7, POLR2F, CCDC125, SMYD1, ARMC2, TRIB1, GNG12,
NDUFB9, IER5L, FBXO11, ST3GAL5, NLN, NLRP12, SRPX, SCAMP5, PNPLA5, PGBDF, MRPL38, NLGN1, CHSY3, VAPA, DUSP7, CDK2AP2, PPWD1, HIP1R, PDAP1, RIC8A, RALGAPB, PJA1, TNRC6B, GRM3, NEUROG2,
BAK1, WDR54, LRCOL1, ADCY2, TMEM74, TBR1, EMC2, TCTN2, CDKL3, GNL2, PRDM15, FABP3, CXXC4, WDR48, SQLE, KIF21B, DOK7, TIMM13, H2AC15, SULT2B1, WIPF2, DUSP6, S100A6, GPATCH2L, IFRD1,
CDK13, ART3, RCN3, YBX3, LEP, R3HDML, DECR2, CCDC28A, FGF4, EPOR, PBLD, PSME4, ING2, SIRT7, FOSB, TFR2, PSMB4, MTMR12, PRDM1, MRPL41, HIVEP2, CDON, ATAD1, CD36, RAB6B,
KCNH7, PPP1R12A, DYNLL1, YIPF1, COPZ1, NOTO, GATA1, SH2D6, CSRNP3, SMYD3, HSPA4, LDLRAD4, CDH11, MARCHF3, DOC2A, IL1A, ZNF502, SERPINF2, METTL1, RAPGEF5, GSTM1, TOX, CFAP299, PRDM6, SLC37A2,
NXT1, SPATA31G1, MAF1, RBM45, RAD23B, GABRR1, LZTR1, ATL1, LAMC2, LOC728637, SHISA5, SF3B2, RAB20, MSL3, GCAT, FMN2, OTOS, TAS2R10, RAB11FIP3, RPL15, RTF1, P2RX1, MGA, DKK3, STX7,
TRUB2, KLHL34, IL40, BBOF1, LY6D, EXOC3L4, MXD1, STMN1, DDIT3, ADRA1D, PTPRK, LDB2, KIF4A, BORCS5, HSPBP1, TBPL2, PHKA2, FAM216A, SLC19A3, CEL, PIM3, FCHO1, ZSWIM4, NIPSNAP1, LRRC71,
DARS2, TIMMDC1, CPED1, MMD, TIPE1, ARHGAP1, EPHB6, EEF1D, CIB3, EFNA4, GRAMD2A, MMP17, HCFC2, SHC4, LIPF, HSP90AB1, USP15, APBA2, RIMBP2, YY1, HIPK3, SCGB3A1, SMIM24, ACMSD, NXPE4,
IGSF9B, NOL4, SATB2, HS1BP3, PHF24, DCTN2, TLK1, CSNK2A2, C4orf36, DENND1A, INTS15, ST6GAL2, DDX46, PPARA, SGTB, ARAP2, GSK3B, BTN2A2, FAM234B, FRRS1L, NXPH2, MEGF9, WDR83, USP43, UBA2,
LY9, HAPLN2, TAS2R13, MAT2B, PPP1R11, CENPK, SLC25A29, ATP5MK, PDPK1, NPNT, WDR45, GRM2, DIS3L2, NASP, MCOLN1, R3HDM4, FAM117B, SIRT1, FGF17, AFAP1L1, EGR1, ANG, PCDHGA6, ZNF205, HIVEP3,
NDST3, ZPBP, ARC, VAMP5, VPS26B, LTK, VPS33A, FAM131B, MYO1H, DENND4C, DDX50, SLC45A2, ITPA, PHETA2, FBXW7, MAPK8IP3, KAT14, RAB26, TMEM232, SCN2A, GPBP1, DAPP1, PSMB6, NLRC3, SLC38A5,
GLT8D2, C1orf50, RMC1, SERPINI1, UBTD2, LZTS3, PI4K2B, AICDA, CHCHD2, SLC9B1, RNF144A, CCDC27, USF1, C6orf62, KCNJ3, CATSPERZ, KLHDC3, LEO1, GRB2, LSM12, TWF2, IL10, CTDP1, EPOP, ZNF473,
ZNF778, ATF6, IL17RE, MORN5, PMPCA, TFAM, RIC1, CSMD1, CAMK1G, MAPK8, TMEM52B, UNC13A, USF2, MTF2, MRPL50, KLHL20, KPNB1, ABHD17A, IL6, BECN1, OSR2, ADCK1, C11orf68, RNASEK, FIGLA,
MARK2, DKKL1, NGEF, CYB5D2, NPC1L1, LACC1, KCNT2, LYST, CDK10, CHEK2, PTGER3, TSPAN5, RANBP9, FBXL14, CDK17, CYP17A1, CORT, TECRL, TM4SF5, PPID, MRPL30, ENOPH1, CLEC1A, UBE2D1, KIF11,
GPR26, CSPG5, FBXL8, RLN1, MARS2, ANKRD33B, RAC1, TBCE, PYGM, PMEPA1, JADE2, SMCO2, LIN37, NRN1, SFT2D1, SLC7A7, RTN4RL2, NIT1, SUN1, SNW1, PRICKLE1, OXLD1, CHD1, LTBP1, DNMT3L,
TMEM196, RNF114, BPIFB4, FER, TDRD6, RPAP3, FBXO4, RNPEP, OSBPL3, STK32C, PAK6, PM20D2, PPP3R2, PCNX2, PSD3, AMD1, MIER1, ZMIZ2, POLR1D, WDR47, EMSY, EPHX4, WDFY4, S100A3, SPRED2,
BBS1, PLXNA2, TMEM64, LRP4, DNAJC14, LAMA4, PTER, ANKS6, FHL2, PER3, RTP2, EIF2S1, GOPC, AGMO, AMZ2, BRICD5, CFAP77, ANKRD1, KRT36, PAK1IP1, SAR1A, SLC35F4, MYLK3, BRAP, ARL16,
ZFYVE26, ABCB6, CD2AP, AMBP, ALPK1, MTHFS, BRD1, PJVK, TNIK, METTL8, TEX30, RAPGEFL1, SERTAD2, NAT2, SREBF2, MGAT4B, GRM8, WHR1, FITM1, ETFBKMT, CNGA1, GALNT9, SLC39A10, STRN4, DAXX,
PRP4K, C2orf69, EID1, PRR23A, GNL1, DERL2, UBE2K, NAPA, RAD18, FBXL3, HECW2, H4C16, GABBR1, EVI5, KIAA1217, C1orf52, GLT6D1, SYT16, CERCAM, SIX6, PLA2G1B, KIAA1549L, MOB3A, ROCK2, DYRK2,
TNNC1, NARS2, MEMO1, MAGI2, VIPR1, ULK4, EVC, GULP1, PPP6C, CD109, MECP2, TMEM63C, UGT2A1, SEPTIN9, C11orf58, PTEN, KIAA0040, PSMD11, BRD10, CSN2, AFDN, POLR2H, CABP5, SPATA46, ZMYND15,
CLCN2, GNA14, NFKBIL1, CAP2, ARHGAP32, POLR1C, KMT2E, RIPK2, SLC1A2, BBLN, CASP16P, ABRACL, COL12A1, LOC101929327, OGFOD2, TAPT1, DMAC1, EIF4A1, NR4A1, NUDT18, STK25, PIANP, MEI4, VPS13A, CKB,
ARPP19, CENPM, LDB1, TTYH3, KIF24, ZFAND3, FRMPD4, LIPG, OBP2B, RORC, TAGAP, LANCL2, NHLH1, SS18, MAP3K5, GRXCR1, UBR3, NCOA5, CCNYL1, MLLT6, EIF2S2, MYO15A, SSBP3, USP37, DYTN,
RLIM, LMTK2, SEC11A, SPIRE1, IQCE, CALHM5, RIOX1, PCID2, SNCA, FREM2, SPRED3

Low expression (638):
FGB, FGL2, CLDN10, DMRT3, DMC1, RNF207, C3, TMEM150B, PELI3, IRGM, PRRG4, C5, CNPY1, ZDHHC12, RPL37, SERPINA5, ADAMTSL4, CARNS1, NIF3L1, LRCH4, GNG13, NUTF2, GHSR, ACOT4, MS4A5,
CPA1, PKP1, GJA3, ESRP2, MYBPH, DPPA5, CDHR1, FASLG, ALKBH5, PSKH1, MMP19, NOD2, SPON2, CDK5, GREB1, HIPK4, TAS2R39, DIS3L, SSBP1, FGD5, DHRS9, SASH3, SPMIP3, KCNA7, TTLL3,
CLDN23, PEG10, MUCL3, CPB1, AGA, ADGRG2, FAM178B, AMER1, RGS1, PCTP, SLC38A11, ISL2, LAMA1, CHIA, TMCO4, BIRC7, S100A9, TIMM50, REM1, DCDC2, WDR18, SKAP1, CACHD1, PARP16, GMIP,
SLC7A6OS, CD226, TMEM120B, MAP7D3, OR51T1, LCA5L, AOAH, ITIH2, CD70, SPMIP9, RBM47, WDR5B, SLC26A6, TFAP2B, C8orf82, UTS2R, ZNF174, IMMP2L, IGF2BP2, NDST4, MYBBP1A, DSE, ARHGAP22, SLITRK6, EPS15L1,
GJA8, H1-2, CELSR1, SMO, ROMO1, DACH1, TMC3, ABCB4, PRKCSH, TXK, DPF3, CAPN9, SLFNL1, KNL1, CANT1, ESYT3, TRDN, LPIN3, CARD9, UPP1, TSR3, ZNF35, PLA2G4D, DNLZ, GPX1,
SPRY1, MANSC4, P2RY2, ADGRV1, HSD3B2, PTGIS, LRRC52, LIPE, GCKR, SLC22A8, ETFRF1, CYP26A1, RENBP, ADCY4, IFNB1, PRR16, A1CF, TOPBP1, FSHB, DCPH1, LIPI, OAS1, LHX4, MICOS10, PLD1,
ENGASE, ACKR5, LOX, LCP1, FN1, GPATCH2, SALL1, SHKBP1, CRTAP, SERPINA9, KIFC1, GARIN1B, TYW1, HOXC11, FKBP14, MEX3A, ARMH3, PLSCR5, JAML, DTX3L, PHKB, LIM2, FIZ1, HYAL2, ZNF202,
TRIM26, OAZ2, STAT5B, DPAGT1, LY96, UBLCP1, NFIA, PCK1, LRRC8E, UBE2R2, CEP162, KRT13, AMDHD1, CCDC177, RPL35A, CRISP2, CYSLTR1, NLRX1, NOTCH3, NRSN2, ARHGAP24, ZFP92, ARL6IP6, IL7R, SLC29A1,
GINS4, CYP2S1, CHDH, LGALS4, RXFP4, SARNP, BRS3, ECE1, ERCC6L2, TRIOBP, RYK, CCDC42, MYO1F, SOX21, C9orf50, GAL3ST4, RPS13, IFNG, PROKR2, COX6B2, CCR3, KLHL15, ABCC1, MTUS1, NKPD1,
EIF3A, BRAT1, PDE6B, DQX1, ATF3, DBI, LDOC1, SEC16A, PLA2G5, TMC5, WDR31, EDARADD, ISLR, TPP1, CA14, NUP155, CMTM7, CRACR2A, DEPP1, MYH14, TRIM24, NKAIN1, HEPH, S1PR4, HNF1A,
SLC31A2, TMEM11, ESCO2, SCARA5, PIK3R4, LEMD2, STYK1, SPINK5, CFAP119, FOXD3, KCNA10, TFB1M, UBE2F, C1orf116, SLC35G1, NOX3, GPX7, INPP4B, CD8B, SPNS3, RABEP2, CPVL, IGF2BP3, FIMP1, C16orf90,
PTAFR, NPFFR2, KANK4, PPP1R14D, AP5Z1, FOXD2, TMCC3, PDCD11, TIMP4, C6orf118, PRR5L, SUSD1, BAMBI, RAD9B, ATP4A, MED31, MCF2, LIN28A, CNTD1, TACR3, MAD2L1, LIG1, CDH26, LRRC26, ABCA1,
ADRB2, BMP5, PAPPA, COMMD5, LOC100652824, MRPL33, GCM1, SLC16A14, ZBP1, PPP1R14B, KANSL3, NCK1, SLC12A7, RAB37, PCP2, MBOAT1, KIZ, FAM234A, PLK1, TBX19, CCDC137, FBXW10, FBXO16, ARMH4, BPHL,
PIK3CG, NFAM1, NEU2, CIAO1, ARID1A, IFI44L, CPSF3, TRIM25, BUB1, ADAMTS14, NAGA, ITGB6, MPI, F2RL3, SPG11, WNT4, UTS2B, SPP2, OTOL1, MRGPRF, IL21, CFAP276, HMOX1, NFE2L2, CDH22,
TPRG1L, SCN11A, PPCS, PCBD2, NAT1, AIF1L, LPIN1, KLK5, ALS2CL, ING4, STAC2, B9D2, BZW2, CTBS, SCEL, EAF1, MTHFD2, TSPAN9, TMEM221, FOXJ3, PTGIR, ADGRG3, FBN1, HMGCLL1, DACH2,
EML6, OR52D1, ZNF267, TNK1, RANBP10, HIBCH, MRPL39, PNPLA3, SMOC1, TMEM43, FAM199X, TEKT1, DENND1C, NXT2, CCPG1, BAZ2B, RERE, SLC5A6, FGF1, SLC4A9, CPXCR1, HDLBP, GSTK1, TAP1, FBP1,
WDSUB1, VWA1, KREMEN2, PDE6D, DRD5, RBMS3, MEAF6, CMTM3, CXCR6, CYSRT1, DBNL, SLC66A2, TDRD9, CAD, POU2AF2, ZNF750, DNAJC12, ZNHIT6, ATP6V1B1, RPUSD4, ANGPTL1, SACK1H, MRPS12, RELB, RAB19,
PRMT7, RNASE6, ABHD11, ART4, FAM149B1, FBLN5, TMC6, TNS1, TKFC, PAOX, PGD, C1orf35, TAPBP, KRT76, SELENOO, ADAT1, ADGRF3, CROT, CCDC187, DSP, IKBKB, PRR15, ATP12A, SLC9A7, OR51A7,
LMBR1L, S1PR2, TRH, DND1, GALR1, PRRX2, DNAI7, ZNF777, HP1BP3, AP4B1, MBD1, ELK3, DEGS2, EGF, SULT1B1, AKAP14, PXN, EIF4G2, CCDC63, CITED1, DPF2, CCDC70, POC5, TRIM47, FBLN1,
RIBC1, C1QL4, WASHC4, ZZEF1, AIFM2, POMC, FASTKD4, SLC45A3, POU2AF1, MDK, REEP6, GNGT2, ATP1B2, CAND2, GFI1B, PALM2AKAP2, FLYWCH2, HES6, SLC19A2, ACADS, LIME1, ARHGEF19, EPHA1, FNTB, CD200R1,
HSPB1, NXPH4, TAF6L, CIDEB, GALK1, SHROOM4, IKZF1, TRAM2, TMEM128, TNC, FZD5, MYF5, SH2D4A, CLMB, JPT2, CPA6, JAM2, RBIS, COMMD8, PRXL2C, HIF1A, CDCP2, LSMEM1, ISL1, SUN5,
CDX4, RRP36, COL1A1, LGALS8, PTS, SLC41A3, JADE1, CCDC148, PAN2, TMEM37, MNS1, GPLD1, ATP2C1, PTGR2, HAUS4, MYH7, NELFB, KIF26B, PHF10, PWP1, LAMP2, ANO6, IRF7, MCTS1, G6PC2,
NUDT21, ATP2A3, TSTD1, BHMT2, TIGD5, EPB41L5, TMEM205, RHBDF2, PSMD10, METAP1D, RSPO3, ATPAF2, SCGB3A2, ELOA, GPR119, NTS, HAUS8, EIF2AK4, SPEM1, TCF23, EVL, MCRIP2, NT5C2, MYORG, DLEC1,
MIP, VSX1, HTR3B, PAX8, RBAK, NSUN5, RTP1, CAPS2, GPN3, IRAK1, NXPE2, SPINK1, FEZF1, CD48, PRXL2A, CCNB2, DISP2, TMEM220, MRPL51, ALX1, LRRN4, RBM8A, YIPF6, LAMP1, KRTAP13-2,
AP1M1, AKAP3, TEAD2, DHCR7, BEST1, PMEL, A2M, SYNGR3, CDC16, SAMM50, NAA10, ARL9, CDKN2D, TMEM218, TRIB3, ACSL6, ANKRD35, IQSEC3, TSLIG3A, LTBP3, FANK1, ZNF558, C4orf51, PALLD, RFX7,
SNUPN, TRIM55, UPP2, MAGED1, ITGA6, SLC9A1, GNG5, NR1I3, GMNN, HLX, GPN2, NMUR2, LVRN

Gene list: Anterior cingulate area, ventral part
